# termination of RNA polymerase II transcription, exosome-dependent

Organism: Candida dubliniensis CD36
Source: Gene Ontology annotations
Aspect: biological process
Evidence codes: IEA electronic annotation

The process in which transcription of nonpolyadenylated RNA polymerase II transcripts is terminated; coupled to the maturation of the RNA 3'-end.

Genes annotated directly (2):
- CD36_11570 (exosome catalytic subunit): acts upstream of or within, IEA
- CD36_41980 (exosome non-catalytic core subunit): acts upstream of or within, IEA

Identifier: GO:0030847
Synonyms: termination of RNA polymerase II transcription, poly(A)-independent; transcription termination from Pol II promoter, poly(A)-independent; transcription termination from Pol II promoter, RNA polymerase(A)-independent
Parent terms: is a termination of RNA polymerase II transcription
